PMC7053507-Data Sheet 1.docx-4-Up-regulated Network
Homo sapiens, Enrichr library Rummagene signatures

Study: PMC7053507
Set type: gene sets mined from supplementary tables of open-access papers
Resource: https://rummagene.com/

Labelled up (108):
HSPA5, RPA2, GRB2, HECW2, LGALS9, PDIA3, ATXN7, SFN, KRAS, NANOGP1, CUL7, NTRK1, XPO1, COPS5, POU5F1, CUL5, ELAVL1, TMEM25, PPP1CC, VCP, CDK2, YWHAZ, SMURF2, POU5F1B, SNW1,
CCDC8, CAND1, PTPRK, TERF1, UBE2I, ATF7IP, RPA1, APP, HSP90AB3P, ITGA4, TMEM17, TJP1, SIAE, CACNA1A, SMAD3, EWSR1, EP300, HSPA8, SOX2, HNRNPU, RPA3, EEF1A1P5, SHMT2, TCTN3, COL4A2,
MCM2, NANOG, RNF2, HSP90AB1, MCM5, HDAC5, NXF1, BAG3, PTCH1, HNRNPA1L2, CUL1, OBSL1, SRC, CUL4B, EED, HNRNPA1L3, UBC, HSPB1, CUL2, BRCA1, UCHL5, HSP90AA4P, TRAF6, SIRT7, CUL4A,
MOV10, H2AX, MYH9, HSPA4, COL1A1, PAN2, IQCB1, ACTB, TUBG1, FBXO6, PRKCA, HNRNPA1, YWHAQ, SKIL, LGALS9C, TP53, EEF1A1, CUL3, SRPK2, TINF2, VCAM1, HUWE1, ESR1, PRKN, CDC5L,
HSP90AA1, XRCC5, PLG, NEDD8, LGALS9B, NANOGP8, YWHAE, HDAC1
